Relations of Homo sapiens RABL3 in curated interaction databases, through Pathway Commons

RABL3 interacts with ACKR2 (BioGRID) [PMID 33961781]; AGPAT3 (BioGRID) [PMID 33961781]; APP (BioGRID) [PMID 21832049]; AQP12B (BioGRID) [PMID 33961781]; ARF4 (BioGRID) [PMID 35844135]; ARHGEF16 (IntAct/BioGRID) [PMID 32203420]; ARL1 (BioGRID) [PMID 35844135]; ATL3 (IntAct/BioGRID) [PMID 26496610]; ATP2A1 (BioGRID) [PMID 34079125]; ATP6AP2 (IntAct/BioGRID) [PMID 26496610]; B3GAT1 (BioGRID) [PMID 34079125]; BCAP31 (BioGRID) [PMID 34079125]; BCL2L14 (IntAct/BioGRID) [PMID 30833792]; BET1 (IntAct/BioGRID) [PMID 29568061]; C5AR1 (BioGRID) [PMID 33961781]; CA9 (BioGRID) [PMID 28692057]; CANX (IntAct/BioGRID) [PMID 29568061]; CAV1 (BioGRID) [PMID 33961781]; CAV3 (BioGRID) [PMID 33961781]; CCNF (BioGRID) [PMID 36114006]; CDC42 (BioGRID) [PMID 31871319]; CEP43 (IntAct/BioGRID) [PMID 26496610]; CERS4 (BioGRID) [PMID 33961781]; CFTR (IntAct) [PMID 36012204]; CIAO1 (BioGRID) [PMID 37689310].
RABL3 interacts with CKAP4 (BioGRID) [PMID 34079125]; CLEC16A (BioGRID) [PMID 36538041]; CXADR (BioGRID) [PMID 34079125]; CYP2C9 (BioGRID) [PMID 34079125]; DERL1 (BioGRID) [PMID 34079125]; DHCR24 (BioGRID) [PMID 33961781]; DNAJC1 (BioGRID) [PMID 33957083]; DNAJC25 (BioGRID) [PMID 33957083]; EBAG9 (BioGRID) [PMID 34079125]; EDA (BioGRID) [PMID 33961781]; EGFR (IntAct/BioGRID) [PMID 35384245]; EGLN3 (BioGRID) [PMID 26972000]; ELOVL5 (BioGRID) [PMID 34079125]; EMD (BioGRID) [PMID 34079125]; EPHA8 (IntAct/BioGRID) [PMID 35384245]; ERGIC1 (BioGRID) [PMID 34079125]; ERGIC2 (BioGRID) [PMID 34079125]; ESR1 (IntAct/BioGRID) [PMID 31527615]; ESR2 (BioGRID) [PMID 29509190]; EVC2 (IntAct/BioGRID) [PMID 26638075]; FKBP8 (BioGRID) [PMID 32877691]; FLCN (BioGRID) [PMID 28656962]; FPR2 (BioGRID) [PMID 33961781]; FURIN (BioGRID) [PMID 34709727]; GJA1 (BioGRID) [PMID 34079125].
RABL3 interacts with GJD3 (BioGRID) [PMID 34079125]; GOLT1B (IntAct/BioGRID) [PMID 26496610]; GPR173 (BioGRID) [PMID 33961781]; GPR45 (BioGRID) [PMID 33961781]; GPR89A (IntAct/BioGRID) [PMID 28514442, 33961781]; GPR89B (BioGRID) [PMID 28514442, 33961781]; H4C1 (BioGRID) [PMID 30804502]; H4C11 (BioGRID) [PMID 30804502]; H4C12 (BioGRID) [PMID 30804502]; H4C13 (BioGRID) [PMID 30804502]; H4C14 (BioGRID) [PMID 30804502]; H4C15 (BioGRID) [PMID 30804502]; H4C16 (BioGRID) [PMID 30804502]; H4C2 (BioGRID) [PMID 30804502]; H4C3 (BioGRID) [PMID 30804502]; H4C4 (BioGRID) [PMID 30804502]; H4C5 (BioGRID) [PMID 30804502]; H4C6 (BioGRID) [PMID 30804502]; H4C8 (BioGRID) [PMID 30804502]; H4C9 (BioGRID) [PMID 30804502]; HRAS (IntAct) [PMID 30194290]; HSD17B11 (BioGRID) [PMID 34079125]; HSD3B7 (BioGRID) [PMID 34079125]; IFITM3 (BioGRID) [PMID 34709727]; INS (BioGRID) [PMID 32457219].
RABL3 interacts with INSR (IntAct/BioGRID) [PMID 35384245]; KDELR1 (BioGRID) [PMID 33961781]; KRAS (IntAct/BioGRID) [PMID 30194290, 30639242]; LAMP1 (IntAct/BioGRID) [PMID 29568061, 34079125]; LAMP2 (BioGRID) [PMID 34079125]; LAMP3 (BioGRID) [PMID 34079125]; LHFPL4 (BioGRID) [PMID 33961781]; LMAN1 (BioGRID) [PMID 34079125]; LMBR1L (BioGRID) [PMID 31073040]; LMNA (IntAct/BioGRID) [PMID 29568061]; LMNB1 (BioGRID) [PMID 34079125]; LNPK (BioGRID) [PMID 34079125]; LRRC59 (BioGRID) [PMID 34079125]; MALL (BioGRID) [PMID 33961781]; MAPK8 (IntAct/BioGRID) [PMID 26496610]; MARCKS (BioGRID) [PMID 34079125]; NR3C1 (BioGRID) [PMID 31182584]; NRAS (IntAct/BioGRID) [PMID 30194290, 30639242]; NUP155 (BioGRID) [PMID 34079125]; OTULINL (BioGRID) [PMID 31056421]; P2RY2 (BioGRID) [PMID 33961781]; P2RY8 (BioGRID) [PMID 33961781]; PANX1 (BioGRID) [PMID 34079125]; PIGN (BioGRID) [PMID 33961781]; PKN2 (IntAct/BioGRID) [PMID 26496610].
RABL3 interacts with PLEKHA4 (BioGRID) [PMID 31091453]; PTAFR (BioGRID) [PMID 33961781]; PTPN1 (BioGRID) [PMID 32877691]; PXMP2 (BioGRID) [PMID 34079125]; RAB11A (BioGRID) [PMID 34079125, 37232246]; RAB35 (BioGRID) [PMID 34079125]; RAB3B (BioGRID) [PMID 34079125]; RAB4A (BioGRID) [PMID 34079125]; RAB5A (BioGRID) [PMID 34079125]; RAB5C (BioGRID) [PMID 34079125]; RAB7A (BioGRID) [PMID 34432599]; RAB9A (BioGRID) [PMID 34079125]; RAC2 (BioGRID) [PMID 31871319]; RAP1GDS1 (IntAct/BioGRID) [PMID 28514442, 33961781]; REEP5 (BioGRID) [PMID 34079125]; RELL1 (IntAct/BioGRID) [PMID 28514442]; RHBDD1 (BioGRID) [PMID 31177093]; RHOA (IntAct/BioGRID) [PMID 28514442, 31871319, 33961781]; RHOC (BioGRID) [PMID 31871319]; RHOD (BioGRID) [PMID 31871319]; RHOG (BioGRID) [PMID 31871319]; RHOT2 (BioGRID) [PMID 32877691]; RMDN3 (BioGRID) [PMID 32877691]; RND2 (BioGRID) [PMID 31871319]; RNF43 (BioGRID) [PMID 34702444].
RABL3 interacts with RPN1 (BioGRID) [PMID 34079125]; RPN2 (BioGRID) [PMID 34079125]; SCAMP2 (BioGRID) [PMID 33961781]; SEC61B (BioGRID) [PMID 32788342, 34079125]; SEC62 (BioGRID) [PMID 34079125]; SEC63 (BioGRID) [PMID 33957083]; SERINC2 (BioGRID) [PMID 33961781]; SIGMAR1 (BioGRID) [PMID 33961781]; SIRT5 (IntAct/BioGRID) [PMID 28514442, 33961781]; SLC15A3 (IntAct/BioGRID) [PMID 30833792]; SLC16A11 (IntAct) [PMID 28666119]; SLC25A46 (BioGRID) [PMID 32877691]; SLC35C1 (BioGRID) [PMID 33961781]; SLC38A1 (IntAct) [PMID 25561175]; SLC43A3 (BioGRID) [PMID 33961781]; SSR1 (BioGRID) [PMID 34079125]; ST7 (BioGRID) [PMID 29395067]; STIM1 (BioGRID) [PMID 34079125]; STOM (IntAct/BioGRID) [PMID 27173435]; STX6 (BioGRID) [PMID 34079125]; STX7 (BioGRID) [PMID 34079125]; SYNGR1 (BioGRID) [PMID 33961781]; SYVN1 (BioGRID) [PMID 31056421]; TCTN2 (IntAct/BioGRID) [PMID 26638075]; TCTN3 (IntAct/BioGRID) [PMID 26638075].
RABL3 interacts with TGOLN2 (IntAct/BioGRID) [PMID 29568061]; TMED10 (BioGRID) [PMID 35271311]; TMED2 (BioGRID) [PMID 35271311]; TMEM17 (IntAct/BioGRID) [PMID 26638075]; TMEM184A (BioGRID) [PMID 33961781]; TMEM208 (BioGRID) [PMID 33961781]; TMEM216 (IntAct/BioGRID) [PMID 26638075]; TMEM41B (BioGRID) [PMID 30352685]; TMEM63B (IntAct/BioGRID) [PMID 26496610]; TMPO (BioGRID) [PMID 34079125]; TMPRSS11B (BioGRID) [PMID 34709727]; TMPRSS4 (BioGRID) [PMID 34709727]; TMT1A (BioGRID) [PMID 34079125]; TRIM67 (BioGRID) [PMID 36215168]; TSPAN15 (BioGRID) [PMID 33961781]; UNC93B1 (IntAct/BioGRID) [PMID 30833792]; VAMP4 (BioGRID) [PMID 35271311]; VIPR2 (BioGRID) [PMID 33961781]; YIPF5 (IntAct/BioGRID) [PMID 26496610]; ZFPL1 (BioGRID) [PMID 34079125].